Phenotype: decreased protein-protein interaction during cellular response to hydrogen peroxide
Species: Schizosaccharomyces pombe
Database: PomBase single-locus phenotype annotations
Description: A molecular function phenotype in which the binding of one protein to another occurs to a lower extent than normal during a cellular response to hydrogen peroxide. The relevant proteins may include the one encoded by the mutated gene, or may both be encoded by different genes.
Identifier: FYPO:0003207
Synonyms: decreased protein binding during cellular response to hydrogen peroxide; decreased protein-protein interaction during cellular response to H2O2; reduced protein-protein interaction during cellular response to hydrogen peroxide
Parent terms: is a decreased protein-protein interaction

Genes whose perturbation gives this phenotype (2):
- mcs4 (response regulator Mcs4): mcs4delta (deletion, Western blot assay) PMID:24255738
- tdh1 (glyceraldehyde-3-phosphate dehydrogenase Tdh1): tdh1delta (deletion, Western blot assay) PMID:18406331; tdh1-C152S (amino_acid_mutation, Not assayed or wild type, Western blot assay) PMID:18406331
